# PMC5237206 F2

Organism: Homo sapiens
Source: Enrichr library PFOCR Pathways 2023
Set type: genes read from a pathway figure of a published paper
Resource: https://pfocr.wikipathways.org/

Genes (10):
TRAF6, SMAD2, HMGB1, TLR4, TGFBR1, SMAD4, TGFBR2, IRF3, MYD88, SMAD3

Study: PMC5237206
